aplasia/hypoplasia of metatarsal bones
Homo sapiens, Harmonizome dataset HPO Gene-Disease Associations

Absence or underdevelopment of the metatarsal bones. (Human Phenotype Ontology, HP_0001964)

Link: http://compbio.charite.de/hpoweb/showterm?id=HP:0001964
Set type: phenotype
Association: gene-phenotype associations by mapping disease genes to disease phenotypes
Measurement: association by data aggregation

Genes (36):
- DCHS1 (dachsous cadherin-related 1)
- PTHLH (parathyroid hormone like hormone)
- LMBR1 (limb development membrane protein 1)
- PRKAR1A (protein kinase cAMP-dependent type I regulatory subunit alpha)
- CANT1 (calcium activated nucleotidase 1)
- FAT4 (FAT atypical cadherin 4)
- SALL1 (spalt like transcription factor 1)
- EZH2 (enhancer of zeste 2 polycomb repressive complex 2 subunit)
- FLNA (filamin A)
- DYM (dymeclin)
- SMARCA2 (SWI/SNF related BAF chromatin remodeling complex subunit ATPase 2)
- FGFR2 (fibroblast growth factor receptor 2)
- HOXD13 (homeobox D13)
- PORCN (porcupine O-acyltransferase)
- GNAS (GNAS complex locus)
- COL2A1 (collagen type II alpha 1 chain)
- TRPS1 (transcriptional repressor GATA binding 1)
- SIL1 (SIL1 nucleotide exchange factor)
- HOXA13 (homeobox A13)
- TWIST1 (twist family bHLH transcription factor 1)
- WNT7A (Wnt family member 7A)
- KCNJ2 (potassium inwardly rectifying channel subfamily J member 2)
- NPR2 (natriuretic peptide receptor 2)
- PDE4D (phosphodiesterase 4D)
- VPS13B (vacuolar protein sorting 13 homolog B)
- PHYH (phytanoyl-CoA 2-hydroxylase)
- HDAC4 (histone deacetylase 4)
- FLNB (filamin B)
- POC1A (POC1 centriolar protein A)
- CHSY1 (chondroitin sulfate synthase 1)
- TP63 (tumor protein p63)
- RBPJ (recombination signal binding protein for immunoglobulin kappa J region)
- B3GLCT (beta 3-glucosyltransferase)
- GDF5 (growth differentiation factor 5)
- FGFR1 (fibroblast growth factor receptor 1)
- RAB33B (RAB33B, member RAS oncogene family)
